Organism: Homo sapiens
Source: Harmonizome
SNP-phenotype association p-values curated from published GWAS

## Neuroblastoma (11q deletion)
Genes: MMP25

## Chronic kidney disease (severe chronic kidney disease vs normal kidney function) in type 1 diabetes
Genes: CNTNAP2

## Thyrotoxic periodic paralysis
Thyrotoxic periodic paralysis (TPP) is a rare neurological disease characterized by recurrent episodes of paralysis and hypokalemia during a thyrotoxic state. (Orphanet Rare Disease Ontology, Orphanet_79102)
Genes: KCNJ2, TRIM2

## Plasma amyloid beta peptide concentration (ABx-40/ABx-42 ratio)
Genes: APOE

## C-peptide levels in type I diabetes
Genes: ZP4, HLA-A, HLA-C

## Random C-peptide levels in type I diabetes
Genes: HLA-C

## Circulating chromogranin peptide levels
Genes: KLKB1, F12

## Thrombin generation potential phenotypes
Genes: MYBPC3, ORM1

## Nevirapine-induced hypersensitivity in HIV (Stevens-Johnson syndrome or toxic epidermal necrosis)
Genes: HLA-C

## Midregional pro atrial natriuretic peptide levels
Genes: NPPA, MTHFR

## Natriuretic peptide levels
Genes: CLCN6, BRD1


Collection: GWAS Catalog SNP-Phenotype Associations 2025
